DNA-(apurinic or apyrimidinic site) endonuclease activity
Sus scrofa, Gene Ontology annotations

Catalysis of the cleavage of the C-O-P bond in the AP site created when DNA glycosylase removes a damaged base, involved in the DNA base excision repair pathway (BER).

Identifier: GO:0003906
Synonyms: abasic deoxyendoribonuclease activity; AP deoxyendoribonuclease activity; apurinic deoxyendoribonuclease activity; apurinic/apyrimidinic endodeoxyribonuclease activity; apyrimidinic deoxyendoribonuclease activity; deoxyribonuclease (apurinic or apyrimidinic) activity
Parent terms: is a DNA endonuclease activity
Child terms with annotated genes: class II DNA-(apurinic or apyrimidinic site) endonuclease activity (1); class I DNA-(apurinic or apyrimidinic site) endonuclease activity (9)
Aspect: molecular function
Evidence codes: IBA biological aspect of ancestor; IEA electronic annotation

Genes annotated directly (4):
- APEX2 (apurinic/apyrimidinic endodeoxyribonuclease 2): enables, IBA; IEA
- APEX1 (apurinic/apyrimidinic endodeoxyribonuclease 1): enables, IBA; IEA
- NEIL2 (nei like DNA glycosylase 2): enables, IEA
- HMGA2 (high mobility group AT-hook 2): enables, IEA

Genes annotated directly: enables, IEA; IBA (4):
- APLF (aprataxin and PNKP like factor)
- NEIL1 (nei like DNA glycosylase 1)
- NEIL3 (nei like DNA glycosylase 3)
- NTHL1 (nth like DNA glycosylase 1)

Genes annotated directly: enables, IBA (11):
- A0A5G2R788
- A0A8W4F6J9
- A0A8W4FDG2
- A0A5G2R5Q3
- A0A8W4FAP3
- A0A8W4FNM0
- A0A5G2RD02
- A0A5G2QVR3
- A0A8W4FHZ5
- A0A5G2QRS4
- A0A5G2QJ65

Further genes annotated to more specific terms (5):
- ALKBH1 (alkB homolog 1, histone H2A dioxygenase)
- POLB (DNA polymerase beta)
- RPS3 (ribosomal protein S3)
- XRCC5 (X-ray repair cross complementing 5)
- XRCC6 (X-ray repair cross complementing 6)
